Organism: Macaca mulatta
Source: Gene Ontology annotations
Aspect: biological process
Evidence codes: IBA biological aspect of ancestor; IEA electronic annotation; ISS sequence or structural similarity

Genes annotated directly (4):
- TENT5C (terminal nucleotidyltransferase 5C): involved in, IEA; IBA
- MEIOC (meiosis specific with coiled-coil domain): involved in, IBA; IEA
- VIP (vasoactive intestinal peptide): involved in, ISS
- PRRC2A (proline rich coiled-coil 2A): involved in, IEA; ISS

Genes annotated directly: involved in, IEA (19):
AXIN2, E2F1, EIF4ENIF1, ELAVL1, FAM76B, FBLL1, HNRNPU, IKBKE, LARP1, LARP1B, METTL14, NOCT, QKI, RBM24, THRAP3, TRAF2, TRAF3IP2, TRAF5, ZC3H14

Genes annotated directly: involved in, IBA (4):
TENT5A, DND1, TENT5B, TENT5D

Further genes annotated to more specific terms (22):
- A0A1D5RGM0
- ADARB2 (adenosine deaminase RNA specific B2 (inactive))
- ANGEL2 (angel homolog 2)
- BOLL (boule homolog, RNA binding protein)
- CSDE1 (cold shock domain containing E1)
- DAZL (deleted in azoospermia like)
- DHX9 (DExH-box helicase 9)
- ELAVL4 (ELAV like RNA binding protein 4)
- HNRNPD (heterogeneous nuclear ribonucleoprotein D)
- IGF2BP1
- IGF2BP2
- IGF2BP3
- LOC100271729 (uncharacterized LOC100271729)
- MAPKAPK2 (MAPK activated protein kinase 2)
- MYD88 (MYD88 innate immune signal transduction adaptor)
- PABPC1 (poly(A) binding protein cytoplasmic 1)
- PAIP1 (poly(A) binding protein interacting protein 1)
- RBM47 (RNA binding motif protein 47)
- SYNCRIP (synaptotagmin binding cytoplasmic RNA interacting protein)
- TARDBP (TAR DNA binding protein)
- TIRAP (TIR domain containing adaptor protein)
- ZFP36 (ZFP36 ring finger protein)

GO term: mRNA stabilization
Prevention of degradation of mRNA molecules. In the absence of compensating changes in other processes, the slowing of mRNA degradation can result in an overall increase in the population of active mRNA molecules.
Identifier: GO:0048255
Parent terms: is a regulation of mRNA stability; is a RNA stabilization; is a negative regulation of mRNA catabolic process
Child terms with annotated genes: CRD-mediated mRNA stabilization (10); 3'-UTR-mediated mRNA stabilization (14)
